# TIRAP-dependent toll-like receptor 4 signaling pathway

Organism: Mus musculus
Source: Gene Ontology annotations
Aspect: biological process
Evidence codes: ISO sequence orthology

The series of molecular signals initiated by a ligand binding to a toll-like receptor 4 where the TIRAP/MAL adaptor mediates transduction of the signal. Toll-like 4 receptors are pattern recognition receptors that bind bacterial lipopolysaccharide (LPS) to initiate an innate immune response.

Genes annotated directly (1):
- Tirap (toll-interleukin 1 receptor (TIR) domain-containing adaptor protein): involved in, ISO

Identifier: GO:0035665
Synonyms: MAL-dependent toll-like receptor 4 signaling pathway; MyD88 adapter-like dependent toll-like receptor 4 signaling pathway; TIRAP-dependent TLR4 signaling pathway; TIRAP-dependent toll-like receptor 4 signalling pathway
Parent terms: is a toll-like receptor 4 signaling pathway; is a TIRAP-dependent toll-like receptor signaling pathway
